# MAP3K15 (mitogen-activated protein kinase kinase kinase 15)

Organism: Homo sapiens
Source: KEA3, prePPI library
Content: binding partners predicted by PrePPI

Interacting proteins (105):
- ACVR1C (activin A receptor type 1C)
- ACVR2A (activin A receptor type 2A)
- AKT3 (AKT serine/threonine kinase 3)
- AURKA (aurora kinase A)
- AURKC (aurora kinase C)
- BRAF (B-Raf proto-oncogene, serine/threonine kinase)
- BRSK1 (BR serine/threonine kinase 1)
- BRSK2 (BR serine/threonine kinase 2)
- CCNA1 (cyclin A1)
- CCNA2 (cyclin A2)
- CCNB1 (cyclin B1)
- CCND1 (cyclin D1)
- CCND2 (cyclin D2)
- CCND3 (cyclin D3)
- CCNF (cyclin F)
- CCNG1 (cyclin G1)
- CCNG2 (cyclin G2)
- CCNI (cyclin I)
- CCNL2 (cyclin L2)
- CCNO (cyclin O)
- CCNP (cyclin P)
- CCNY (cyclin Y)
- CCNYL1 (cyclin Y like 1)
- CDC42BPB (CDC42 binding protein kinase beta)
- CDK11B (cyclin dependent kinase 11B)
- CDK5R1 (cyclin dependent kinase 5 regulatory subunit 1)
- CDK5R2 (cyclin dependent kinase 5 regulatory subunit 2)
- CDKL1 (cyclin dependent kinase like 1)
- CDKL2 (cyclin dependent kinase like 2)
- CSNK1A1L (casein kinase 1 alpha 1 like)
- CSNK1G3 (casein kinase 1 gamma 3)
- DDR2 (discoidin domain receptor tyrosine kinase 2)
- DYRK1A (dual specificity tyrosine phosphorylation regulated kinase 1A)
- EGFR (epidermal growth factor receptor)
- FGFR2 (fibroblast growth factor receptor 2)
- GRK1 (G protein-coupled receptor kinase 1)
- GRK2 (G protein-coupled receptor kinase 2)
- GRK5 (G protein-coupled receptor kinase 5)
- HIPK4 (homeodomain interacting protein kinase 4)
- HSP90AA1 (heat shock protein 90 alpha family class A member 1)
- LIMK1 (LIM domain kinase 1)
- LIMK2 (LIM domain kinase 2)
- MAK (male germ cell associated kinase)
- MAP3K10 (mitogen-activated protein kinase kinase kinase 10)
- MAP3K14 (mitogen-activated protein kinase kinase kinase 14)
- MAP3K2 (mitogen-activated protein kinase kinase kinase 2)
- MAP3K4 (mitogen-activated protein kinase kinase kinase 4)
- MAP3K5 (mitogen-activated protein kinase kinase kinase 5)
- MAP4K4 (mitogen-activated protein kinase kinase kinase kinase 4)
- MAPK11 (mitogen-activated protein kinase 11)
- MAPK12 (mitogen-activated protein kinase 12)
- MAPK4 (mitogen-activated protein kinase 4)
- MARK2 (microtubule affinity regulating kinase 2)
- MINK1 (misshapen like kinase 1)
- MYO3B (myosin IIIB)
- NEK8 (NIMA related kinase 8)
- NEK9 (NIMA related kinase 9)
- PAK1 (p21 (RAC1) activated kinase 1)
- PAK2 (p21 (RAC1) activated kinase 2)
- PAK3 (p21 (RAC1) activated kinase 3)
- PAK4 (p21 (RAC1) activated kinase 4)
- PAK5 (p21 (RAC1) activated kinase 5)
- PAK6 (p21 (RAC1) activated kinase 6)
- PDPK1 (3-phosphoinositide dependent protein kinase 1)
- PDPK2P (3-phosphoinositide dependent protein kinase 2, pseudogene)
- PHKG1 (phosphorylase kinase catalytic subunit gamma 1)
- PKMYT1 (protein kinase, membrane associated tyrosine/threonine 1)
- PKN3 (protein kinase N3)
- PLK1 (polo like kinase 1)
- PLK5 (polo like kinase 5 (inactive))
- PRKAA1 (protein kinase AMP-activated catalytic subunit alpha 1)
- PRKAA2 (protein kinase AMP-activated catalytic subunit alpha 2)
- PRKAB2 (protein kinase AMP-activated non-catalytic subunit beta 2)
- PRKACA (protein kinase cAMP-activated catalytic subunit alpha)
- PRKACG (protein kinase cAMP-activated catalytic subunit gamma)
- PRKAR1B (protein kinase cAMP-dependent type I regulatory subunit beta)
- PRKAR2A (protein kinase cAMP-dependent type II regulatory subunit alpha)
- PRKAR2B (protein kinase cAMP-dependent type II regulatory subunit beta)
- PRKCA (protein kinase C alpha)
- PRKCB (protein kinase C beta)
- PRKCE (protein kinase C epsilon)
- PRKCG (protein kinase C gamma)
- PRKD1 (protein kinase D1)
- PRP4K (pre-mRNA processing factor kinase PRP4K)
- RAB10 (RAB10, member RAS oncogene family)
- RAF1 (Raf-1 proto-oncogene, serine/threonine kinase)
- RET (ret proto-oncogene)
- ROCK1 (Rho associated coiled-coil containing protein kinase 1)
- RPS6KL1 (ribosomal protein S6 kinase like 1)
- SGK2 (serum/glucocorticoid regulated kinase 2)
- SGK3 (serum/glucocorticoid regulated kinase family member 3)
- SRMS (src-related kinase lacking C-terminal regulatory tyrosine and N-terminal myristylation sites)
- SRPK2 (SRSF protein kinase 2)
- SRPK3 (SRSF protein kinase 3)
- STK3 (serine/threonine kinase 3)
- STK32C (serine/threonine kinase 32C)
- STK4 (serine/threonine kinase 4)
- STYK1 (STY kinase 1)
- TAOK2 (TAO kinase 2)
- TNFSF13B (TNF superfamily member 13b)
- TNIK (TRAF2 and NCK interacting kinase)
- TSSK4 (testis specific serine kinase 4)
- TTBK1 (tau tubulin kinase 1)
- ULK3 (unc-51 like kinase 3)
- WNK2 (WNK lysine deficient protein kinase 2)
